# Neurobehavioral Manifestations

Organism: Homo sapiens
Source: DisGeNET, all sources
Class: Sign or Symptom

Score 0.3 or more (12):
CCK, CHRNA7, FKBP5, NGF, NOS1, SELP, NTN1, MAGI2, UBE4B, RAI1, NMNAT1, MIR9-1

Score below 0.1, mostly text-mined (65):
- IL6 (interleukin 6)
- DRD2 (dopamine receptor D2)
- APOE (apolipoprotein E)
- APP (amyloid beta precursor protein)
- BCHE (butyrylcholinesterase)
- DAO (D-amino acid oxidase)
- HTR2A (5-hydroxytryptamine receptor 2A)
- MAPT (microtubule associated protein tau)
- SNCA (synuclein alpha)
- PDE10A (phosphodiesterase 10A)
- ZFPM2-AS1 (ZFPM2 antisense RNA 1)
- ACHE (acetylcholinesterase (Yt blood group))
- ADRA2A (adrenoceptor alpha 2A)
- CD40 (CD40 molecule)
- CNTF (ciliary neurotrophic factor)
- CRH (corticotropin releasing hormone)
- CRP (C-reactive protein)
- CSF2 (colony stimulating factor 2)
- GADD45A (growth arrest and DNA damage inducible alpha)
- FAAH (fatty acid amide hydrolase)
- FMR1 (fragile X messenger ribonucleoprotein 1)
- OPN1MW (opsin 1, medium wave sensitive)
- GNAQ (G protein subunit alpha q)
- GPD2 (glycerol-3-phosphate dehydrogenase 2)
- GRN (granulin precursor)
- GRM5 (glutamate metabotropic receptor 5)
- HCRT (hypocretin neuropeptide precursor)
- NRG1 (neuregulin 1)
- IL18 (interleukin 18)
- KCNH2 (potassium voltage-gated channel subfamily H member 2)
- LAMC2 (laminin subunit gamma 2)
- MGAT1 (alpha-1,3-mannosyl-glycoprotein 2-beta-N-acetylglucosaminyltransferase)
- MSMB (microseminoprotein beta)
- NEUROD2 (neuronal differentiation 2)
- NFKB1 (nuclear factor kappa B subunit 1)
- NOTCH3 (notch receptor 3)
- NR4A2 (nuclear receptor subfamily 4 group A member 2)
- PDE4A (phosphodiesterase 4A)
- PSPN (persephin)
- PSEN1 (presenilin 1)
- PSPH (phosphoserine phosphatase)
- PVALB (parvalbumin)
- RARB (retinoic acid receptor beta)
- REG1A (regenerating family member 1 alpha)
- SLC6A3 (solute carrier family 6 member 3)
- SLC6A9 (solute carrier family 6 member 9)
- SST (somatostatin)
- STXBP3 (syntaxin binding protein 3)
- TAT (tyrosine aminotransferase)
- AGPS (alkylglycerone phosphate synthase)
- ARHGEF7 (Rho guanine nucleotide exchange factor 7)
- SGCE (sarcoglycan epsilon)
- RIDA (reactive intermediate imine deaminase A)
- SMC2 (structural maintenance of chromosomes 2)
- ASCC1 (activating signal cointegrator 1 complex subunit 1)
- IMPACT (impact RWD domain protein)
- DTNBP1 (dystrobrevin binding protein 1)
- SHANK3 (SH3 and multiple ankyrin repeat domains 3)
- TPH2 (tryptophan hydroxylase 2)
- BPIFA2 (BPI fold containing family A member 2)
- MCIDAS (multiciliate differentiation and DNA synthesis associated cell cycle protein)
- C1QL3 (complement C1q like 3)
- OPN1MW2 (opsin 1, medium wave sensitive 2)
- OPN1MW3 (opsin 1, medium wave sensitive 3)
- H3P40 (H3 histone pseudogene 40)

UMLS: C0525041
